# mucopolysaccharidosis VI

Organism: Danio rerio
Source: Alliance of Genome Resources disease annotations
Evidence codes: IEA electronic annotation

A mucopolysaccharidosis characterized by a deficiency of the lysosomal enzyme N-acetylgalactosamine 4-sulfatase.

Associated genes (2):
- arsb (arylsulfatase B): implicated via orthology, IEA based on ARSB (Hsa), Arsb (Mmu), Arsb (Rno); IEA based on ARSB (Hsa), Arsb (Rno)
- tnfa (tumor necrosis factor a (TNF superfamily, member 2)): marker via orthology, IEA based on Tnf (Rno)

Identifier: DOID:12800
Synonyms: ARSB deficiencies; ARSB deficiency; arylsulfatase B deficiencies; Arylsulfatase B Deficiency; deficiency of N-acetylgalactosamine-4-sulfatase; Maroteaux Lamy Syndrome
Parent terms: is a mucopolysaccharidosis
